cytoproct
Homo sapiens, Harmonizome dataset COMPARTMENTS Text-mining Protein Localization Evidence Scores

Stable, specialized structure for extrusion of waste by the cell into the surrounding medium. (Gene Ontology, GO_0031911)

Set type: cellular component
Association: protein-cellular component associations from automated text-mining of biomedical literature
Measurement: association by text-mining

Genes (9):
YKT6, GFER, VAPA, ANXA2, CALM3, NSF, CALM2, CALM1, RNASEH2A
